# D-amino-acid oxidase activity

Organism: Caenorhabditis elegans
Source: Gene Ontology annotations
Aspect: molecular function
Evidence codes: EXP inferred from experiment; IBA biological aspect of ancestor; IDA direct assay; IEA electronic annotation

Catalysis of the reaction: a D-alpha-amino acid + H2O + O2 = a 2-oxocarboxylate + H2O2 + NH4+.

Genes annotated directly (4):
- daao-1 (D-amino-acid oxidase): enables, IDA PMID:17140416; EXP PMID:20564561; EXP PMID:20603179; IEA; 1 more
- ddo-1 (D-aspartate oxidase 1;FAD dependent oxidoreductase domain-containing protein): enables, IEA; IBA
- ddo-2 (D-aspartate oxidase 2): enables, IEA; IBA
- ddo-3 (D-aspartate oxidase 3): enables, IEA; IBA

Identifier: GO:0003884
Parent terms: is a primary methylamine oxidase activity
Child terms with annotated genes: D-aspartate oxidase activity (3); glycine oxidase activity (1); D-glutamate oxidase activity (3)
